Organism: Homo sapiens
Source: Enrichr library Rummagene kinases
Set type: gene sets mined from supplementary tables of open-access papers
Resource: https://rummagene.com/

Genes (126):
SLC7A11, ARHGEF40, GMPPB, MAST1, KIR3DL1, RS1, HSD11B2, FZD7, NEUROG3, TNFRSF17, GH2, LIME1, GH1, EFS, KIR3DP1, KIR3DS1, PCDHGA3, TRAC, GSC2, CA6, KIR2DS3, TRAT1, DRD4, SULT1C2, JCHAIN,
XCL2, KCNK12, GRIK1, VEGFA, PDIA2, LZTS1, HPX, CSH2, KIR2DL4, POU6F2, NAT2, KCNJ5, CD6, R3HCC1, MTNR1A, UCK2, SPRR1A, TXNDC5, ANKS1B, KIR2DL3, MYDGF, PAK5, SLCO2B1, KIR2DS2, GC,
TIMP4, SCUBE3, CYP11B1, CADM3, HRH1, GPLD1, KIR3DL2, KIR2DS5, SMAD6, KIR2DL1, CRB1, TLX3, CCR10, PDE1A, KLKB1, FAM149A, SPINK5, PCSK4, UGGT2, SLC27A2, ATP11A, KIR2DP1, HPGD, IGLL1, HMGN5,
NES, LSR, POGLUT2, KIR2DL2, IGLL5, SELPLG, PYCR3, KIR2DL5A, ITGA6, MUC5B, FAAH, PKP4, CSHL1, AMOTL2, ATP1A2, TRA, SEPTIN4, BCAN, BSCL2, CYP26A1, KIR2DS1, RWDD2A, KIR2DS4, CHAC1, SDC1,
NAT8B, GCSH, KLK11, KIR3DL3, ZMYM2, NAT8, APOA4, XCL1, NAT1, SLC1A7, CYP11B2, ASIC1, KIR2DL5B, CSH1, SEPTIN10, ADCYAP1, CLIC3, ESR1, RGS16, COPB2, SERPINF1, MYCBP, CDC42BPA, STARD5, PTPRD,
IL1R1

Set: PMC6610624-41598 2019 45989 MOESM4 ESM.xlsx-PC Up-AAK1 AAK1
Study: PMC6610624
